Organism: Mus musculus
Source: Enrichr library ChEA 2022
Set type: target genes near binding peaks of a transcription factor in ChIP experiments
Resource: https://maayanlab.cloud/chea3/

Genes (103):
Moap1, Nol8, Skp2, Cntd1, Calm2, Plekha3, Scpep1, Hccs, Nrbf2, Pla2g6, Nek2, Cdca8, Wiz, Snx1, Dmd, Spsb3, Pitx3, Adam9, Aurka, Khdrbs1, Supt6, Kcnab3, Odf4, Ccnb3, Exosc3,
Yy1, Tbl2, Tead2, Clic1, Ppm1g, Ppp1r11, Scoc, Sycp1, Cdca3, Rfx5, Coro7, Dvl2, Xpo5, Matr3, Cggbp1, Rab8a, Cbll1, Pabpc1, Pfkp, Usp5, Zfand3, Zscan2, Ncoa5, Med6, Lin7a,
Ube2t, Arf4, Prpf19, Galnt4, Pef1, Lrrc61, Golga7, Slc13a3, Hsp90aa1, Ubb, Brd8, Tm9sf3, Upf1, Ilf3, Syngr4, Txndc12, Cklf, Adam32, Fkbp7, Golga1, Polh, Fbp1, Dnaja3, Ranbp17, Clptm1,
Trim59, Tmem143, Dkkl1, Rnf8, Ube2s, Kif20a, Mat2a, Trappc1, Arhgap19, Gys1, Phf23, Sub1, Tk2, Cntrob, Gbf1, Ralgps2, Msh5, Sdf2, Klf9, Taf9, Btf3l4, Cdc20, Exoc8, Cic, Nubp2,
Piwil1, Pspc1, Rad17

Gene set: MYBL1 21750041 ChIP-ChIP SPERMATOCYTES Mouse
Study: PMID:21750041
